Scott syndrome ORPHA:806
Homo sapiens, Enrichr library Orphanet Augmented 2021

Set type: genes associated with a disease
Resource: http://www.orphadata.org/

Genes (101):
- AC013461
- AC090094
- ACVR1 (activin A receptor type 1)
- ADAM10 (ADAM metallopeptidase domain 10)
- ADAM9 (ADAM metallopeptidase domain 9)
- ANO6 (anoctamin 6)
- ANXA5 (annexin A5)
- AP3B1 (adaptor related protein complex 3 subunit beta 1)
- ARFGEF2 (ARF guanine nucleotide exchange factor 2)
- ARHGAP18 (Rho GTPase activating protein 18)
- ASCC3 (activating signal cointegrator 1 complex subunit 3)
- ASPH (aspartate beta-hydroxylase)
- ATP13A3 (ATPase 13A3)
- BPNT2 (3'(2'), 5'-bisphosphate nucleotidase 2)
- CALU (calumenin)
- CD109 (CD109 molecule)
- CLIC4 (CLIC family member 4)
- CLINT1 (clathrin interactor 1)
- CORO1C (coronin 1C)
- CRYBG3 (crystallin beta-gamma domain containing 3)
- CYFIP1 (cytoplasmic FMR1 interacting protein 1)
- DENND4C (DENN domain containing 4C)
- DERA (deoxyribose-phosphate aldolase)
- DNAJC13 (DnaJ heat shock protein family (Hsp40) member C13)
- DPY19L1 (dpy-19 like C-mannosyltransferase 1)
- DSE (dermatan sulfate epimerase)
- EEA1 (early endosome antigen 1)
- ELK3 (ETS transcription factor ELK3)
- EOGT (EGF domain specific O-linked N-acetylglucosamine transferase)
- FNDC3A (fibronectin type III domain containing 3A)
- FNDC3B (fibronectin type III domain containing 3B)
- GBE1 (1,4-alpha-glucan branching enzyme 1)
- GNS (glucosamine (N-acetyl)-6-sulfatase)
- HEATR5A (HEAT repeat containing 5A)
- HIPK3 (homeodomain interacting protein kinase 3)
- IBTK (inhibitor of Bruton tyrosine kinase)
- IDE (insulin degrading enzyme)
- IQGAP1 (IQ motif containing GTPase activating protein 1)
- ITGAV (integrin subunit alpha V)
- ITGB1 (integrin subunit beta 1)
- ITGB3 (integrin subunit beta 3)
- KCTD20 (potassium channel tetramerization domain containing 20)
- KCTD9 (potassium channel tetramerization domain containing 9)
- KLHL5 (kelch like family member 5)
- LATS2 (large tumor suppressor kinase 2)
- LEPR (leptin receptor)
- LEPROT (leptin receptor overlapping transcript)
- LHFPL2 (LHFPL tetraspan subfamily member 2)
- LIMS1 (LIM zinc finger domain containing 1)
- LMAN1 (lectin, mannose binding 1)
- LPP (LIM domain containing preferred translocation partner in lipoma)
- MAN2A1 (mannosidase alpha class 2A member 1)
- MYH9 (myosin heavy chain 9)
- MYOF (myoferlin)
- NEK7 (NIMA related kinase 7)
- NEXN (nexilin F-actin binding protein)
- PANX1 (pannexin 1)
- PDGFC (platelet derived growth factor C)
- PDLIM5 (PDZ and LIM domain 5)
- PHACTR2 (phosphatase and actin regulator 2)
- PHKB (phosphorylase kinase regulatory subunit beta)
- PLEKHA8P1 (pleckstrin homology domain containing A8 pseudogene 1)
- PROS1 (protein S)
- PTPN12 (protein tyrosine phosphatase non-receptor type 12)
- RECQL (RecQ like helicase)
- REEP3 (receptor accessory protein 3)
- RHOBTB1 (Rho related BTB domain containing 1)
- ROCK2 (Rho associated coiled-coil containing protein kinase 2)
- RSU1 (Ras suppressor protein 1)
- SCYL2 (SCY1 like pseudokinase 2)
- SEC23A (SEC23 homolog A, COPII component)
- SEC24A (SEC24 homolog A, COPII component)
- SEC24D (SEC24 homolog D, COPII component)
- SEC31A (SEC31 homolog A, COPII component)
- SEL1L (SEL1L adaptor subunit of SYVN1 ubiquitin ligase)
- SEPTIN2 (septin 2)
- SKIC3 (SKI3 subunit of superkiller complex)
- SLAIN2 (SLAIN family member 2)
- SLC25A24 (solute carrier family 25 member 24)
- SLC35F5 (solute carrier family 35 member F5)
- SLMAP (sarcolemma associated protein)
- STAG1 (STAG1 cohesin complex component)
- TBC1D23 (TBC1 domain family member 23)
- TLN1 (talin 1)
- TMED5 (transmembrane p24 trafficking protein 5)
- TMED7 (transmembrane p24 trafficking protein 7)
- TMOD3 (tropomodulin 3)
- TNPO1 (transportin 1)
- TPM4 (tropomyosin 4)
- TRAM1 (translocation associated membrane protein 1)
- TRAM2 (translocation associated membrane protein 2)
- TRIP12 (thyroid hormone receptor interactor 12)
- TWSG1 (twisted gastrulation BMP signaling modulator 1)
- UACA (uveal autoantigen with coiled-coil domains and ankyrin repeats)
- UGGT1 (UDP-glucose glycoprotein glucosyltransferase 1)
- USO1 (USO1 vesicle transport factor)
- VCL (vinculin)
- VPS54 (VPS54 subunit of GARP complex)
- WASHC4 (WASH complex subunit 4)
- WDFY1 (WD repeat and FYVE domain containing 1)
- WDR11 (WD repeat domain 11)
